brimonidine
Homo sapiens, DSigDB

Evidence: approved drug, ChEMBL activity

Targets (7):
- ADRA2A (adrenoceptor alpha 2A)
- ALDH1A1 (aldehyde dehydrogenase 1 family member A1): Potency 15848.9 nM
- EHMT2 (euchromatic histone lysine methyltransferase 2): Potency 18887.6 nM; Potency 15848.9 nM
- HPGD (15-hydroxyprostaglandin dehydrogenase): Potency 22387.2 nM
- KDM4E (lysine demethylase 4E): Potency 19952.6 nM
- RGS4 (regulator of G protein signaling 4): Potency 18887.6 nM
- VDR (vitamin D receptor): Potency 44668.4 nM
